Organism: Drosophila melanogaster
Source: Alliance of Genome Resources curated wild-type expression
Further genes annotated only to more specific terms: 693

Genes expressed here (43):
- nompC (no mechanoreceptor potential C): (third instar larval stage, in situ reporter) PMID:30158546
- Fas2 (Fasciclin 2): (embryonic stage, immunohistochemistry) PMID:1913818
- fd96Ca (forkhead domain 96Ca): (embryonic stage, transcript expression) PMID:1356269
- lilli (lilliputian): (third instar larval stage, in situ reporter) PMID:11920714
- Abd-B (Abdominal B): (embryonic stage 16, immunohistochemistry) PMID:17437999; (wandering third instar larval stage, immunohistochemistry) PMID:17437999
- robo1 (roundabout 1): (embryonic stage 15, immunohistochemistry) PMID:14651924; (embryonic stage 14, immunohistochemistry) PMID:14651924; 1 more
- ChAT (Choline acetyltransferase): (larval stage, in situ reporter) PMID:25732830
- Tmc (Transmembrane channel-like): (adult stage, in situ reporter) PMID:27298354
- esn (espinas): (embryonic stage 14, RNA in situ) PMID:21937715
- Root (Rootletin): (embryonic stage 12, RNA in situ) PMID:26140210
- fd96Cb (forkhead domain 96Cb): (embryonic stage, transcript expression) PMID:1356269
- Or22a (Odorant receptor 22a): (adult stage, in situ reporter) PMID:15066266; (adult stage, in situ reporter) PMID:12588847; 4 more
- CG31036 (uncharacterized protein): (embryonic stage, in situ reporter) PMID:17875208
- sna (snail): (embryonic stage 13, in situ reporter) PMID:1644293
- nwk (nervous wreck): (embryonic stage 16, RNA in situ) PMID:14980202
- smid (smallminded): (larval stage, in situ reporter) PMID:9524263
- Mvl (Malvolio): (adult stage, in situ reporter) PMID:7621816
- Or47b (Odorant receptor 47b): (adult stage, in situ reporter) PMID:15066266; (adult stage, in situ reporter) PMID:12553914; 5 more
- Ir21a (Ionotropic receptor 21a): (larval stage, in situ reporter) PMID:27126188
- homer (homer): (embryonic stage 16, immunohistochemistry) PMID:11784787; (dorsal closure stage, immunohistochemistry) PMID:11784787; 5 more
- abd-A (abdominal A): (embryonic stage 16, immunohistochemistry) PMID:17437999; (wandering third instar larval stage, immunohistochemistry) PMID:17437999
- sd (scalloped): (embryonic stage 16, immunohistochemistry) PMID:23389965; (adult stage, in situ reporter)
- sca (scabrous): (embryonic stage, in situ reporter) PMID:8893021; (first instar larval stage, in situ reporter) PMID:8893021
- pdm2 (POU domain protein 2): (larval stage, in situ reporter) PMID:27126188
- TbCMF46 (TbCMF46): (embryonic stage, in situ reporter) PMID:17875208
- shot (short stop): (embryonic stage, immunohistochemistry) PMID:10648715
- alphaTub84B (alpha-Tubulin at 84B): (third instar larval stage, in situ reporter) PMID:19778508; (wandering third instar larval stage, in situ reporter) PMID:19778508; 1 more
- Sac1 (Sac1 phosphatase): (embryonic stage 16, immunohistochemistry) PMID:22042447
- RluA-1 (RluA pseudouridine synthase 1): (third instar larval stage, in situ reporter) PMID:33028630
- Sema2b (Semaphorin 2b): (embryonic stage 13, RNA in situ) PMID:23606306; (embryonic stage 14, RNA in situ) PMID:23606306; 2 more
- Or23a (Odorant receptor 23a): (adult stage, in situ reporter) PMID:10943836
- Or47a (Odorant receptor 47a): (adult stage, in situ reporter) PMID:12546818; (adult stage, in situ reporter) PMID:10943836; 2 more
- Ubx (Ultrabithorax): (embryonic stage 16, immunohistochemistry) PMID:17437999; (wandering third instar larval stage, immunohistochemistry) PMID:17437999
- futsch (futsch): (embryonic stage 17, immunohistochemistry) PMID:10839355; (embryonic stage 16, immunohistochemistry) PMID:10839355; 4 more
- dpn (deadpan): (embryonic stage 15, RNA in situ) PMID:8582269; (embryonic stage 14, RNA in situ) PMID:8582269; 1 more
- mthl10 (methuselah-like 10): (embryonic stage 16, RNA in situ) PMID:22711569
- dila (dilatory): (embryonic stage 16, RNA in situ) PMID:21750193; (embryonic stage 14, RNA in situ) PMID:21750193; 2 more
- LanB1 (LanB1): (embryonic stage 15, immunohistochemistry) PMID:10705444
- Toll-6 (Toll-6): (third instar larval stage, in situ reporter) PMID:19602393
- Imp (IGF-II mRNA-binding protein): (embryonic stage 16, immunohistochemistry) PMID:19111951
- Ank2 (Ankyrin 2): (embryonic stage 15, immunohistochemistry) PMID:10844021; (embryonic stage 14, immunohistochemistry) PMID:10844021; 2 more
- scrt (scratch): (embryonic stage 15, RNA in situ) PMID:8582269; (embryonic stage 13, RNA in situ) PMID:8582269; 1 more
- Appl (beta amyloid protein precursor-like): (adult stage, in situ reporter) PMID:25160612

Structure: sensory neuron
Any neuron that is capable of some detection of stimulus that is part of sensory perception.
Identifier: FBbt:00005124
Parent terms: is a sensory system neuron
Child terms with annotated genes: light-sensitive neuron (318); multidendritic neuron (102); thermosensory neuron (14); mechanosensory neuron (148); chemosensory neuron (256); hygrosensory neuron (7); nociceptive neuron (34); proprioceptive sensory neuron (37); external sense organ sensory neuron (221); adult sensory neuron (401); embryonic/larval sensory neuron (186); abdominal sensory neuron (53)
